# glutaminyl-peptide cyclotransferase activity

Organism: Nakaseomyces glabratus CBS 138
Source: Gene Ontology annotations
Aspect: molecular function
Evidence codes: IEA electronic annotation

Catalysis of the reaction: N-terminal L-glutaminyl-[peptide] = N-terminal 5-oxo-L-prolyl-[peptide] + NH4+.

Genes annotated directly (1):
- CAGL0K10406g: enables, IEA

Identifier: GO:0016603
Parent terms: is a aminoacyltransferase activity; is a catalytic activity, acting on a protein
